LRRK2 (leucine rich repeat kinase 2)
Homo sapiens, KEA3, HIPPIE library

Content: binding partners from HIPPIE

Interacting proteins (517):
BAX, E2F4, RAB1B, RPS23, RAB29, COPE, ALDH8A1, GOLGA2, TUBB2A, PSMD6, TGOLN2, AHDC1, GSK3B, RAB7A, RPL21, DNM1, PAK1, VGF, HNRNPR, ACLY, DHX16, CSNK1G3, TPM3, OPA1, C1orf87,
IQGAP1, HSPB1, RAB12, COQ8A, PPP1CC, CDKL3, HSPA4, ATP5PO, BCL2, CAMK2G, MAP1B, NTPCR, MFN2, RPS5, AIFM1, ACTB, RAB1A, HIF1A, KHSRP, FCHSD1, ACTR2, POLR2M, RPS4Y1, PSMC6, CMAS,
ACSL5, RUVBL2, NUP50, PPP1CB, STK25, EPS8L2, ARFGAP1, TUFM, TNPO1, DAPK1, HSPD1, ARK2N, TAF4, PLEC, ATP5F1A, ECHS1, MYO1F, ABCE1, FADD, DUX3, PRPF6, TUBA1B, SP100, RAB32, RPS20,
EMD, NPM1, DPM3, PDCD4, ABL2, NOMO2, SRPK1, BAG3, RPS13, RPL30, CUEDC1, PYM1, MAGED2, LMNB1, AP3B1, STN1, FANCM, RGS1, AP2M1, RPL10A, SNAPIN, HSP90AA1, CCL21, PPP1CA, RPS15A,
DIS3, PTCD3, PPP2R1A, GTF2I, CEP72, BAG2, DVL2, RBM39, DAPP1, RIPK1, SLC25A6, LRRK2, TP53BP1, PDCL, ARPC4, LDHA, MCM3, LDHAL6A, RIPK2, CBX3, SH3GL1, MATR3, ATP5MG, DFFA, CETN3,
RPL36A, TUBB6, TUBB2B, ACTR1B, EFTUD2, RAI14, RBBP4, SFN, PRPSAP2, ZRANB2, TCEA2, RPL11, AFG3L2, SPIN1, IGHA1, EEF1G, CXCL11, ACTG2, MKNK2, CBLB, YWHAZ, SQSTM1, IGKC, RAB5B, HSPA9,
RHOA, RAB5A, RAB11B, CCT3, WIPF1, CNP, DNAJA1, VASH2, CYREN, UBE3C, EOGT, SNCA, GPBP1L1, SSR4, CSNK1G1, RBBP7, EIF3J, MYL1, CAMK1D, NUMA1, HELLS, PKM, GNA13, MAP2K7, SAFB,
HMMR, DPYSL3, NEK4, TUBA1C, QPCTL, ACTR3, UQCRB, AAVS1, MLLT3, YME1L1, TUBG1, DVL1, H2BC3, EIF3L, SLC25A11, RGS2, LATS1, RPS3, YWHAQ, DIDO1, HSP90AB1, FAAP24, CDC37, DDB1, CCT5,
SUPT4H1, TPM1, TUBB3, PPP4R3A, GEMIN8, DDIT4, YWHAB, SFXN1, ITCH, SH3GL2, YWHAH, MYO1D, RPS14, RPL12, CKAP5, TAF7L, DIAPH1, DNM1L, HNRNPH3, HOGA1, ABL1, LGALS8, SAFB2, PSMD11, DYNC1H1,
VIM, MTA1, CLTC, PRKCZ, RO60, PRDX3, WDR5, SKA3, SAMHD1, RANBP1, TUBB4A, NUP62, TUBB4B, PPP1R8, NUCLEOLIN, MYL6, MKI67, TRIB2, NUP153, PSMD5, GIMAP8, LRP6, RPS11, RPAP3, ATP2A2,
SNX9, PAK6, ZMYM5, PTGS2, SPATA24, LMNB2, MYO1C, TTC27, TGIF2LX, SERF1A, IQGAP3, CYFIP2, ADRM1, ARPC5, NSL1, ZFAND5, AHNAK, PYCR1, NEURL4, PSMG1, TTLL1, CSNK1G2, TTK, HMGN2, FAM184A,
RPL23, STK40, L3MBTL3, SH3GL3, MSH5, UBXN10, TCF25, SLC25A5, VN1R1, MBP, AURKB, SLC25A22, EEF1A2, RAC1, LAS1L, IRAK1BP1, RPLP0, AURKC, ATRX, CENPF, TPR, GNAI2, SLFN5, ERG, CDC42,
SMAP1, STUB1, TRAF2, RIT1, ACIN1, PTPN23, EEF1A1, MYL9, BAG5, RPL9, MDN1, RPS27, TMOD3, YWHAG, DYRK2, FAM107A, ITGB3BP, CDK2, VPS4A, EFHD2, TUBA1A, SLC25A1, HERC2, STK33, VGLL4,
RPS7, SUDS3, RAD51AP1, MAP2K6, AFF4, AHCYL1, APEX2, MRGBP, ARHGEF7, PCNA, AP1G2, MAP2K4, MTHFD2, RPSA, CYFIP1, NKRF, AKAP8, LDHB, ACTA1, SCEL, DDX3X, MSN, LIMA1, STK3, TAOK3,
CALML5, RPL3, LIMS2, PPP1R12A, TRAP1, RAB11FIP2, NEK1, AGO1, CD2BP2, VDAC1, POLE, CASP8, TRADD, RPS15, OBI1, AKT2, MMS19, CCDC43, EPRS1, ENKUR, XIRP2, KPNB1, HROB, ETV5, STIP1,
WASF2, BAG1, TK1, COX6C, SENP3, SPATS2, CWC15, SF3B3, RAB8A, MAPK8IP2, CDC42EP3, NDUFB4, EEF2, RPL24, RBP2, FIS1, RPL19, RPS8, LARP4, RPL13, MPRIP, LBR, TCP10L, CSNK1E, TUBB1,
MSH2, RAPGEF4, SLC25A4, CAPZB, LRRC47, WASF1, STAC, HSPA8, PML, TOR1AIP1, NUP107, POLDIP3, TBC1D22B, GTSF1, RIF1, LMNA, PRKDC, AKT1, PADI4, KLC2, ACTBL2, SF3B2, THOC1, DVL3, FARSA,
RPS3A, NUPR1, DDX5, UFD1, ACTG1, DBN1, MYO1B, AGO2, WT1-AS, CAPZA2, RPL14, HACD3, SPTLC1, LARP7, RPS2, MPC2, EIF4B, PGM3, DBF4B, ESRRG, RASL11B, ZAP70, KCTD18, MAPT, STRBP,
LRRK1, RPS19, KDM4D, CDC25A, MRPL28, WSB1, SEC16A, RAB11A, COPG2, TP53, CSNK1D, RPS16, NCLN, GNA12, IPO5, CHD1L, MYL12B, LAMP2, FAM90A1, TPM2, RAB10, PIK3R1, PYGB, RHNO1, ABLIM1,
PHF20L1, MOGS, CSNK1A1, PHB1, RPL23A, RPL34, SMTNL2, NAT1, USP39, TAS2R60, GAK, PSMD2, SCFD1, PICALM, CHERP, MATK, RALYL, NFATC2, PLK1, RPS6KB2, CHGB, RPL17, KIF2A, PRKACA, ARPC2,
RBBP6, ARPC1B, CIMIP4, CAPZA1, TMPO, RPL39, MAP2K3, IRS1, CLNS1A, STK24, FAM47B, MRPL19, DFFB, CSE1L, POLD1, FZD5, HK1
